SMC2 (structural maintenance of chromosomes 2)
Homo sapiens, ChIP-Atlas target genes

Method: ChIP-seq peaks within 1 kb of the transcription start site, averaged over public experiments; at most 1,000 genes are listed

Genes ranked by mean peak score (12):
USP17L5, USP17L30, USP17L29, USP17L28, USP17L27, USP17L26, USP17L25, USP17L24, MTRNR2L2, MTRNR2L8, KMT2A, USP17L15
